# Glaucoma 6148 2

Organism: Homo sapiens
Source: Enrichr library UK Biobank GWAS v1
Set type: genes mapped to variants associated with a trait
Resource: https://www.ukbiobank.ac.uk/tag/gwas/

Genes (10):
TMCO1, LMX1B, AFAP1, ANGPT1, ANKH, GPM6B, ABCA1, DGKG, CDKN2B, SIX1
